Organism: Homo sapiens
Source: Enrichr library PFOCR Pathways 2023
Set type: genes read from a pathway figure of a published paper
Resource: https://pfocr.wikipathways.org/

Genes (9):
FOXO3, TSC2, IGF1, IGF1R, GSK3A, GSK3B, PPP2R5D, RPS6, PLP2

Gene list: PMC7952134 F7
Study: PMC7952134
